NAD(P)HX epimerase activity
Escherichia coli K-12, Gene Ontology annotations

Catalysis of the reactions: (6R)-NADHX = (6S)-NADHX and (6R)-NADPHX = (6S)-NADPHX.

Identifier: GO:0052856
Parent terms: is a racemase and epimerase activity
Aspect: molecular function
Evidence codes: IBA biological aspect of ancestor; IDA direct assay; IEA electronic annotation

Genes annotated directly (1):
- nnr (NAD(P)HX epimerase/NAD(P)HX dehydratase): enables, IDA PMID:21994945; IEA; IBA
